# MDA-MB-415

Organism: Homo sapiens
Source: Harmonizome dataset Sanger Dependency Map Cancer Cell Line Proteomics
Set type: cell line
Association: gene-cell line associations by differential expression of genes across cell lines
Measurement: protein expression by mass spectrometry

cell line derived from Breast Carcinoma Metastasis (Cell Model Passports, SIDM00630)

Higher abundance (100):
HEBP2, SEC23IP, RGS10, COG6, OSBPL11, NBR1, TPD52L1, ME1, SCIN, SEC16A, NQO1, BAG3, ACADSB, FAM8A1, PDXDC1, WFS1, CNOT12, AP1B1, GLRX, CLTB, SERPINE2, DPEP1, KDM2A, ISOC2, AMPH,
HIP1R, ANK3, ALDH6A1, ACO2, PITX1, HSD17B4, CRYM, MDN1, ABLIM1, HSPA2, ZBTB48, SERPINB2, ECHS1, GCA, TMED9, ACOT13, RAB3GAP2, BCKDHA, PRRC1, COG5, PPFIA1, SRCIN1, PDIA3, AGR2, MAGED2,
SSH3, CD14, OAT, BCAS1, ETFDH, CTTN, ERMP1, PRDX3, FADD, ARL6IP5, CPT1A, ARFIP1, SEC23B, MIA3, CCDC6, SLK, GSTM3, TSPAN13, EPS8L1, MYO6, CSNK1A1, ALOX15B, ARFIP2, CD2AP, SLC39A11,
CLIC6, LANCL2, ACAA1, BLVRB, GUK1, CASP7, MAPK3, HK1, TRIM3, SEC24C, PDK3, SYTL1, OAS3, IGHMBP2, SLC35B2, ANK1, ANXA7, FAH, YRDC, RAB18, CMTM4, GM2A, HFE, NOL3, DHTKD1

Lower abundance (98):
NOL7, DPH5, FABP5, CASP2, WASH6P, MID1, NHP2, SMPD1, BAG2, NOC4L, EHBP1L1, WDR12, TNIK, NOP2, FBLL1, NOP14, HNF1A, ASXL3, FGFRL1, RCL1, GTF2B, RRP1, SH3KBP1, EIF2AK4, NFRKB,
WDR74, HELZ, KLK6, SMCHD1, RNF7, CADM1, MBD3, TFRC, MSN, GPA33, NIFK, PES1, FBL, TADA2B, LOC646626, PHB2, SLBP, FASTKD2, PROM1, RBM8A, GNB1L, HNRNPH1, CMSS1, CGGBP1, MTA1,
KIAA1143, SARM1, C20orf204, YES1, NPM3, EIF4EBP1, LOC100131795, PRKDC, AAMP, ST6GAL1, TAMM41, MGST3, TIMCC, TCTN3, EXOSC5, DDX49, CDK12, PHB1, PTPRJ, DDX24, POLR2L, PTRH2, FTSJ3, UTP20, WDR62,
GNL3, STAG1, NXF1, PTPN2, YTHDF3, MESTP1, GIPC2, CFAP36, FSCN1, NPC1, EXOSC2, RRP9, MTHFD1L, NDC80, CCDC12, RRP1B, PPAN, DHX30, TAF12, NUCLEOLIN, PRPF4, NOP58, CNOT10

Link: https://cellmodelpassports.sanger.ac.uk/passports/SIDM00630
